# AMOXAPINE

Organism: Homo sapiens
Source: Enrichr library DGIdb Drug Targets 2024
Set type: protein targets of a drug or compound
Resource: https://dgidb.org/

Genes (11):
TP53, DRD5, CYP2D6, KCNH2, SLC6A2, DRD3, SLC6A4, VDR, DRD2, THPO, DRD1
